MRN complex
Homo sapiens, HGNC gene groups

The MRN complex (MRX complex in yeast) is a protein complex consisting of Mre11, Rad50 and Nbs1 (also known as Nibrin in humans and as Xrs2 in yeast). In eukaryotes, the MRN/X complex plays an important role in the initial processing of double-strand DNA breaks prior to repair by homologous recombination or non-homologous end joining. The MRN complex binds avidly to double-strand breaks both in vitro and in vivo and may serve to tether broken ends prior to repair by non-homologous end joining or to initiate resection prior to repair by homologous recombination. The MRN complex also participates in activating the checkpoint kinase ATM in response to DNA damage. Production of short single-strand oligonucleotides by Mre11 endonuclease activity has been implicated in ATM activation by the MRN complex. References: PMID:26512707, PMID:26391293, PMID:25576492.

Identifier: HGNC group 1344
Parent terms: subgroup of Mitosis-specific MRN complex (mMRN); subgroup of BRCA1-associated genome surveillance complex (BASC)

Members (3):
- NBN (nibrin)
- RAD50 (RAD50 double strand break repair protein)
- MRE11 (MRE11 double strand break repair nuclease)
